# BLK

Organism: Homo sapiens
Source: Harmonizome dataset KEA Substrates of Kinases
Set type: kinase
Association: substrate-kinase associations from low-throughput or high-throughput phosphoproteomics data
Measurement: association by data aggregation

BLK proto-oncogene, Src family tyrosine kinase. This gene encodes a nonreceptor tyrosine-kinase of the src family of proto-oncogenes that are typically involved in cell proliferation and differentiation. The protein has a role in B-cell receptor signaling and B-cell development. The protein also stimulates insulin synthesis and secretion in response to glucose and enhances the expression of several pancreatic beta-cell transcription factors. [provided by RefSeq, Aug 2010] (NCBI Entrez Gene Database, 640)

Genes (6):
BCR, BLK, DBNL, FCGR2A, FCGR2B, FCGR2C

Link: http://www.ncbi.nlm.nih.gov/gene/640
